Organism: Homo sapiens
Source: Harmonizome dataset Biocarta Pathways
Set type: pathway
Association: protein-pathway associations from curated pathways
Measurement: association by literature curation

Genes (23):
- COL4A1 (collagen type IV alpha 1 chain)
- COL4A2 (collagen type IV alpha 2 chain)
- COL4A3 (collagen type IV alpha 3 chain)
- COL4A4 (collagen type IV alpha 4 chain)
- COL4A5 (collagen type IV alpha 5 chain)
- COL4A6 (collagen type IV alpha 6 chain)
- F10 (coagulation factor X)
- F11 (coagulation factor XI)
- F12 (coagulation factor XII)
- F2 (coagulation factor II, thrombin)
- F2R (coagulation factor II thrombin receptor)
- F5 (coagulation factor V)
- F8 (coagulation factor VIII)
- F9 (coagulation factor IX)
- FGA (fibrinogen alpha chain)
- FGB (fibrinogen beta chain)
- FGG (fibrinogen gamma chain)
- KLKB1 (kallikrein B1)
- KNG1 (kininogen 1)
- PROC (protein C, inactivator of coagulation factors Va and VIIIa)
- PROS1 (protein S)
- SERPING1 (serpin family G member 1)
- ZFHX3 (zinc finger homeobox 3)

Gene set: intrinsic prothrombin activation pathway
Link: http://cgap.nci.nih.gov/Pathways/BioCarta/h_intrinsicPathway
